PGM5
Homo sapiens, miEAA, NPInter mature

microRNAs (51):
- hsa-miR-106a-3p
- hsa-miR-106b-3p
- hsa-miR-1207-3p
- hsa-miR-1245a
- hsa-miR-1278
- hsa-miR-128-3p
- hsa-miR-1291
- hsa-miR-132-3p
- hsa-miR-134-5p
- hsa-miR-138-2-3p
- hsa-miR-149-3p
- hsa-miR-150-3p
- hsa-miR-17-3p
- hsa-miR-186-3p
- hsa-miR-20a-3p
- hsa-miR-20b-3p
- hsa-miR-212-3p
- hsa-miR-224-3p
- hsa-miR-23b-3p
- hsa-miR-24-2-5p
- hsa-miR-298
- hsa-miR-3118
- hsa-miR-3120-3p
- hsa-miR-3125
- hsa-miR-3138
- hsa-miR-3154
- hsa-miR-3169
- hsa-miR-3185
- hsa-miR-328-3p
- hsa-miR-330-3p
- hsa-miR-376a-3p
- hsa-miR-376b-3p
- hsa-miR-4276
- hsa-miR-4289
- hsa-miR-4299
- hsa-miR-506-3p
- hsa-miR-519a-3p
- hsa-miR-519b-3p
- hsa-miR-519c-3p
- hsa-miR-519d-3p
- hsa-miR-520d-3p
- hsa-miR-520g-3p
- hsa-miR-520h
- hsa-miR-524-3p
- hsa-miR-526b-3p
- hsa-miR-548p
- hsa-miR-570-3p
- hsa-miR-576-3p
- hsa-miR-767-3p
- hsa-miR-877-3p
- hsa-miR-93-3p
